PMC2263127-pone.0001816.s002.xls-Terms With Genes Akt up-Title
Homo sapiens, Enrichr library Rummagene signatures

Study: PMC2263127
Set type: gene sets mined from supplementary tables of open-access papers
Resource: https://rummagene.com/

Labelled up (763):
PFN1, SEC14L2, G3BP1, STK11, EDN1, PRMT2, WWC1, GIPC2, C1D, RNASET2, SLC67A1, LIMA1, BPGM, NIPSNAP3B, TUFT1, HEBP2, DBI, TGOLN2, SLC25A30, M6PR, POLR3C, SLU7, CAB39, CD81, STAT2,
LAMC2, NSDHL, PPP1R2B, TMCC3, PSG3, MYO5C, LY96, CADM1, CYTIP, SMS, GOT1, XPR1, ZDHHC14, NFE2L1, MGARP, DNAJC10, GDE1, MRPL49, ITFG1, LSS, NIPAL2, STX7, CYB5R3, SOCS5, NAXE,
UTP6, SPTLC2, COX6A1, COX5B, LGALS3BP, BTD, SOAT1, PLEKHB2, PPM1B, ROPN1L, PRPF39, HSP90AA1, MVK, KDM1A, LCP1, FGFR1OP2, PSMD8, CLSTN1, VILL, SRPK2, MAPRE1, FBXO6, CEACAM7, PRKCH, PPP1R2,
SRC, HEXA, SLK, PSMB7, PAK1, MSR1, PCYOX1, H3C15, EPSTI1, PEX3, FAM3B, HCK, RRP1, FNBP1, CIITA, RPEL1, LOXL4, UGP2, MIF, RAP1BL, DNAJB6, SURF4, ILRUN, ZFP36L1, CD2AP,
MAP1LC3A, PTPN14, PRDX5, MPZL2, TECR, PGAM4, DNAJB1, TSPAN13, PRELID1, PDLIM5, PRCP, SLC2A1, TMPRSS4, KCNK5, SPRR2F, PSG1, TPBG, LAMP1, CKAP4, CCM2, DDIT4, DRAM2, TAX1BP3, PARM1, MPP3,
PLAUR, NDUFB7, TPRN, PSG9, PHF23, FLT1, NDUFA3, GMFB, DEGS1, CLDN7, SRSF10, TMEM33, MSMO1, GIPC1, LDHC, HMGA2, CYCS, GUK1, COMTD1, EHD4, PPP6C, NDUFC1, TLE4, KIAA1191, TRIP12,
LDB3, GOLPH3, RFK, SHOC2, UAP1L1, SHISA5, BBX, IFIT1B, VEGFA, HSBP1, SPINT1, NIPSNAP3A, NFYA, CALM2, KRT32, ARL6IP1, GPI, MANSC1, PIK3C2A, NPC2, KRT19, RALA, JMJD6, CTNNA1, HMGCS1,
ATP1B1, FZD6, CLMN, PHLDA1, TSPAN1, CTR9, DCTN3, ATL2, SFTPD, CD164, TXNIP, PIPOX, CIAO2A, HCAR1, SPINT2, F11R, POFUT1, YARS1, TANC1, RAB28, TOLLIP, ENTR1, HNRNPA2B1, DHCR7, XPO1,
GDPD1, ATP9A, NT5C2, PFDN2, TAPBP, ACO2, RASSF5, AKIRIN1, MACROH2A1, RPE, PTDSS2, PARP12, DNAJC5, LASP1, SLC35F5, ATG5, TXNRD1, SLC6A14, GUSB, PLSCR1, PON2, KRT8, ERMP1, SECTM1, ZNF207,
CTSB, TNPO3, TP53RK, RAP1B, BTG2, ACLY, TMEM242, LAMP2, HTATIP2, ANKRD17, SAA4, UBE2D2, CXCL16, PAFAH1B3, PTP4A1, LPGAT1, GRN, STARD3NL, CASD1, ENO1, ELF3, SFTPA1, AP1G1, APLP2, CD3D,
UBE2M, ADA, BTG3, NUTF2, PSME3, S100A10, PTPRK, H3C2, TMEM45A, PSCA, MCOLN1, PDZK1, SLC6A6, TAF13, TLCD4, ESRRA, ACOT9, SMARCE1, EFHD2, EPCAM, GABARAPL3, MLX, CRLF3, CALM1, APC2,
POLE3, AR, SDC1, PSG4, MVP, COQ7, CEMIP2, PFKP, CTTN, WASHC4, HK1, SLC44A3, CSTB, TTLL3, EHF, SCARB2, MAL2, SERINC3, SQOR, GNB5, TGFBR2, PYGL, RANBP9, BCAS2, PDGFD,
CHKA, LITAF, GSS, PLEKHJ1, DEDD, ANK3, PIAS4, TUBB2A, SDC4, STK17B, AGL, CD2BP2, ENTPD5, UBE2R2, PCSK7, PGM1, IFIT1, ACTR2, SLC9D1, MRPS7, CIB1, TACSTD2, ANXA13, SPRR1A, SIX1,
RNF20, EXOC4, ATP6V1F, FDFT1, ANXA4, LDHA, MYO18A, SPRR2E, KPNA3, GLO1, HNRNPAB, SNX4, PRDX2, JUND, TMPRSS2, PPP1R2P1, CMAS, CORO1C, CANX, JUN, RAB24, AKTIP, SPRR2G, NECTIN2, PDK3,
NEU1, H2BC13, RASSF1, CD55, SYT8, SLC27A4, UBQLN1, ABCC1, PLK2, FDPS, BRD3, PRKCA, SGPL1, NKAIN1, ME1, LAPTM4B, TCEAL8, SEC63, CTSV, CTSD, NUP50, FER, PGD, KCNE3, LSR,
RHPN2P1, GLMP, H3C14, ALDOC, PPP1CB, NAGLU, TALDO1, ISOC1, SPRR2A, SLC25A39, OGDH, GBA1, TLE5, ANXA3, MYO1C, OTUB1, VAT1, TOR3A, SLC10A2, CNNM3, ATF3, BCL2L14, TUSC3, HNRNPU, DDR1,
MAP2K3, SLC60A1, DHCR24, RRAS2, KRT23, RHOU, PUM1, TNFRSF21, DECR2, LPIN2, TGFA, INSIG2, RTN3, RAB11A, KLF6, MAN2B2, GATAD2A, CHMP1B, CEL, CDH1, CYSTM1, MBOAT2, VAMP8, TPM3, COMMD7,
POR, SLC45A3, CAP1, PIGR, CAPZA1, TNFRSF12A, NAPA, CYB5B, YWHAQ, MLF2, MTF1, RANGAP1, HCCS, OCIAD1, ATP6V0C, PSG8, H1-2, PITPNA, EMP2, ABCA7, CTSZ, RAB14, EGLN3, HIGD1A, PADI1,
PRPS1, TAGLN2, FTL, ARPC1B, ATP5IF1, PAFAH1B2, CDC42EP5, PLEKHA3, EPB41L4B, PTGES, PTPRJ, OXCT1, MTCH2, KRAS, GTPBP2, DUSP18, GNB1, ARG1, SLC31A2, NRIP3, FABP5, KIF5B, CMTR1, NR2F6, UBA3,
GCH1, VGLL4, PSG6, YWHAH, CCNG2, MGST3, PPP1R1B, NIBAN1, SC5D, TMEM183BP, PALM2AKAP2, TSLIG1, BNIP3L, MBD1, EHMT2, TMEM63B, TIMP2, BSG, ADIG, CEACAM1, APBA3, DDA1, HOXB9, FABP5P3, SLC41A3,
LGMN, F2RL1, MRPL9, SPHK1, GSDMC, CLDN3, ABCA3, BNIP3, MTPN, SLC28A3, SFTPA2, CIB2, CEACAM6, PLA2G12A, JPT1, ATP6V1A, CRB3, PSMD11, BZW1, TJP2, PLAT, BSDC1, GAPDH, PEG10, FAM20B,
ZFAND6, GAK, KCTD1, PLS1, DCUN1D5, OCLN, TM9SF4, AK2, RND2, MID2, S100A14, ST14, TMED2, TJP3, LRRFIP1, PTGR1, NEXN, ATP5MF, HES6, SLC44A4, LDLR, OGA, CAPG, SLC25A5, SPPL2A,
TAP2, H3C13, PPP2R5C, CEACAM5, TCN2, ATP6AP1, ANP32E, DST, THOP1, ATP5PB, CARD19, ACE, ATP6V0B, GALNT10, CYB561, MAPKAPK2, MRPL54, SLC6A8, BEX3, ATP6AP2, SNRNP70, TPI1, HIF3A, AP2A2, GRTP1,
PGAM1, CDKN2B, RRM2, DPP4, ACOT13, UBE2F, PIP4K2C, TMEM183A, PACSIN3, ICMT, PMPCA, POMP, TSPAN33, SPRR2D, DACH2, SPINK1, DGAT2, PDZK1P1, RHOB, ERO1A, LCN8, FCAMR, CHCHD10, PIAS3, HRAS,
CYP1B1, PON3, REEP3, TM2D1, ALDOA, GALK2, CDC34, SRSF9, APOF, CTSL, KIF3B, TOMM40, VAMP5, WDR1, GHITM, COPS8, HSP90AA4P, G6PD, PKP3, GRINA, TM2D3, TMEM40, WDR26, CDC42, SSR4,
TUBB4B, CD24, GNAI2, PTGES3, RAB3IP, PSG7, EIF2AK3, SORT1, WSB2, KCTD9, CMPK1, PFKL, SH3BGRL2, CLIC1, CNN3, YWHAG, TRIM8, TIMM13, ASB11, VOPP1, RIPK3, RHPN2, RNF126, ADGRG1, ANAPC16,
PACSIN2, CD9, PLD3, SPG7, PSMD7, PSMD9, NEK7, SNX10, YBX1, ENPP5, HK2, KLF5, RNF115, PGK1, BPNT1, SHKBP1, RAC1, FAM3C, FUNDC1, TMX2, SIX3, PKM, UCP2, CDKN2A, RAD23B,
DNPEP, TCIRG1, QPCT, PFKFB3, IFIT2, BID, TSPAN8, MYO5B, RNF6, RTN4, RMDN3, CS, SAT1, CUL2, SLC39A8, LARP7, RGS2, NPEPPS, COPS6, ASH2L, GNL1, ZYX, CXADR, SPRR2B, SELENOW,
ADORA2B, TOB1, ARHGEF16, WFDC2, STRN, PPP2R1A, FAM162A, DHX32, NFIL3, GALNT7, CETN2, CFL1, SEC23A, MAP2K1, S100A11, PAPOLA, ERGIC3, NEK6, UBALD1, GABARAPL1, TFRC, CYRIB, ADAM10, SUCO, LYN,
SAA2, ASRGL1, OPLAH, OSTF1, ERC1, AKT1, TKT, CAMK1, ENAH, TMBIM4, GPD2, ZSWIM1, CLCN3, ITM2B, YWHAZ, GTF2E2, LTBR, NIN, PRLR, AEBP2, GMPR, SLC40A1, FUCA1, PLRG1, RAB10,
SAA1, HACD3, YWHAB, NBEAL2, PLAGL1, PREP, CMIP, ATP6V1G1, SNAP47, ACTR3, YTHDF3, BACE2, ARHGDIG
